# atrial cardiac muscle cell action potential

Organism: Homo sapiens
Source: Gene Ontology annotations
Aspect: biological process
Evidence codes: IDA direct assay; IMP mutant phenotype; TAS traceable author statement

An action potential that occurs in an atrial cardiac muscle cell.

Genes annotated directly (8):
- ANK2 (ankyrin 2): involved in, IMP PMID:17242276; IMP PMID:18832177; IMP PMID:21859974
- GJA1 (gap junction protein alpha 1): involved in, TAS PMID:23348765
- GJC1 (gap junction protein gamma 1): involved in, TAS PMID:23348765
- KCNA5 (potassium voltage-gated channel subfamily A member 5): involved in, IDA PMID:18281375; IMP PMID:19343045; IMP PMID:23264583
- KCNE5 (potassium voltage-gated channel subfamily E regulatory subunit 5): involved in, IMP PMID:18313602
- KCNQ1 (potassium voltage-gated channel subfamily Q member 1): involved in, IMP PMID:12522251
- SCN3B (sodium voltage-gated channel beta subunit 3): involved in, IMP PMID:21051419
- SCN5A (sodium voltage-gated channel alpha subunit 5): involved in, IMP PMID:18065446

Further genes annotated to more specific terms (5):
KCNN2, KCNJ5, CACNB2, CACNA1C, KCNJ3

Identifier: GO:0086014
Parent terms: is a cardiac muscle cell action potential involved in contraction; part of atrial cardiac muscle cell to AV node cell signaling
Child terms with annotated genes: membrane depolarization during atrial cardiac muscle cell action potential (3); membrane repolarization during atrial cardiac muscle cell action potential (5)
